# positive regulation of RIG-I signaling pathway

Organism: Danio rerio
Source: Gene Ontology annotations
Aspect: biological process
Evidence codes: IDA direct assay

Any process that activates or increases the frequency, rate or extent of RIG-I signaling pathway.

Genes annotated directly (1):
- atad5b (ATPase family AAA domain containing 5b): acts upstream of or within, IDA PMID:30508673

Identifier: GO:1900246
Synonyms: positive regulation of DDX58 signaling pathway; positive regulation of retinoic acid inducible gene I signaling pathway; positive regulation of RIG-I signalling pathway; up regulation of DDX58 signaling pathway; up regulation of retinoic acid inducible gene I signaling pathway; up regulation of RIG-I signaling pathway
Parent terms: is a regulation of RIG-I signaling pathway; is a positive regulation of pattern recognition receptor signaling pathway; is a positive regulation of intracellular signal transduction
Regulates: positively regulates RIG-I signaling pathway
